B-cell lymphomas
Homo sapiens, Enrichr library Rare Diseases GeneRIF Gene Lists

Set type: genes associated with a disease
Resource: https://www.ncbi.nlm.nih.gov/gene/about-generif

Genes (179):
AICDA, AKT1, ALDH1A1, ALK, ATF3, ATM, BACH2, BAK1, BAX, BCL10, BCL11A, BCL11B, BCL2, BCL2L1, BCL2L11, BCL3, BCL6, BCL9, BCOR, BECN1, BID, BIRC5, BMF, BTG1, BTK,
CADM1, CARD11, CARD14, CASP3, CASP8, CCND1, CCR1, CCR2, CD19, CD200, CD22, CD27, CD274, CD44, CD5, CD58, CD70, CD79B, CDKN2A, CDKN2B, CHEK1, CREB1, CREBBP, CRLF2, CTLA4,
CTNNB1, CXCL12, CXCL8, CXCR4, DAPK1, DNMT1, DUX4, E2F1, EBF1, EP300, ETV6, EZH2, FCGR2A, FCGR3A, FCRL4, FOXO1, FOXP1, FOXP3, GATA4, GSTP1, HACE1, HDAC1, HIF1A, HLA-G, HMOX1,
HOXA9, IFNG, IGH, IKBKB, IKZF1, IL10, IL24, IL4, IL6, IL7R, IRF4, JAK1, JAK2, JUN, JUNB, KDM6B, KLF4, KLHL6, KMT2A, KMT2D, KRAS, LEF1, MALAT1, MALT1, MAPK1,
MAPK3, MAPK8, MCL1, MDM2, MIR126, MIR142, MIR150, MIR155, MIR17, MIR17HG, MIR19B1, MIR21, MIR224, MIR26A1, MIR340, MIR34A, MIR92A1, MME, MS4A1, MTOR, MYC, MYD88, NCAM1, NFE2L2, NFKB1,
NOTCH1, NOTCH2, NOTCH3, NRAS, PARP1, PAX5, PBX1, PCDH10, PDCD1, PDCD1LG2, PDGFRB, PIK3CA, PIK3CD, POU2AF1, POU2F1, PRDM1, PTEN, PTK2, PTPN1, RELA, RHOA, ROS1, RUNX1, SALL4, SIRPA,
SIRT1, SMARCA4, SOX11, SPI1, SPIB, STAT3, STAT5A, TCF3, TERT, TET2, TLR9, TNF, TNFAIP3, TNFRSF14, TNFRSF17, TNFRSF8, TNFSF13, TNFSF13B, TP53, TP63, TRAF3, TRAF6, VDR, VEGFA, XIAP,
XPO1, ZAP70, ZDHHC11, ZNF384
